Organism: Mus musculus
Source: miEAA, GO Annotations indirect mature

microRNAs (10):
mmu-miR-181a-5p, mmu-miR-15a-5p, mmu-miR-503-5p, mmu-miR-19b-3p, mmu-let-7b-5p, mmu-miR-9-5p, mmu-miR-298-5p, mmu-miR-297a-5p, mmu-miR-124-3p, mmu-miR-301b-3p

microRNA set: sperm DNA condensation (GO:0035092)
